# mechanoreceptor activity

Organism: Xenopus tropicalis
Source: Gene Ontology annotations
Aspect: molecular function
Evidence codes: ISS sequence or structural similarity

Combining with a mechanical force and transmitting the signal from one side of the membrane to the other to initiate a change in cell activity or state as part of signal transduction.

Genes annotated directly (1):
- aplnr (apelin receptor): enables, ISS

Identifier: GO:0140897
Parent terms: is a transmembrane signaling receptor activity
